# negative regulation of vesicle fusion (GO:0031339)

Organism: Rattus norvegicus
Source: miEAA, GO Annotations indirect mature

microRNAs (3):
- rno-miR-30a-5p
- rno-miR-30e-5p
- rno-miR-292-5p
